Organism: Mus musculus
Source: Alliance of Genome Resources curated wild-type expression
Aspect: anatomical structure

Genes expressed here (620):
- Abca13: (TS28, RT-PCR) PMID:12706902
- Abcb10: (TS28, northern) PMID:10835348
- Abcc12: (TS28, RT-PCR) PMID:12801629
- Abcg2: (TS28, knock-in reporter) PMID:24194600
- Abcg4: (TS28, RT-PCR) PMID:12137944
- Ackr4: (TS28, RT-PCR)
- Acsl5: (TS28, knock-in reporter) PMID:24194600
- Acta2 (actin alpha 2, smooth muscle, aorta): (TS28, RT-PCR) PMID:14567980
- Actg1: (TS28, knock-in reporter) PMID:24194600
- Acvr1: (TS28, knock-in reporter) PMID:24194600
- Acvrl1: (TS28, RT-PCR); (TS28, knock-in reporter)
- Adam10: (TS28, RNA in situ) PMID:11032903
- Adam17: (TS28, RNA in situ) PMID:11032903
- Adamts15 (ADAM metallopeptidase with thrombospondin type 1 motif 15): (TS28, knock-in reporter) PMID:24194600
- Adamts4: (TS28, knock-in reporter); (TS28, RT-PCR)
- Adamts5: (TS28, knock-in reporter); (TS28, RT-PCR)
- Adck2: (TS28, knock-in reporter) PMID:24194600
- Adcy3: (TS28, RT-PCR)
- Adcy4: (TS28, RT-PCR)
- Adcy7: (TS28, knock-in reporter); (TS28, RT-PCR)
- Adgre1: (TS28, immunohistochemistry) PMID:9560474; (TS28, immunohistochemistry) PMID:26206421; 4 more
- Adgre5: (TS28, knock-in reporter); (TS28, RT-PCR)
- Adgrf5: (TS28, RT-PCR) PMID:22837050; (TS28, RT-PCR) PMID:23590306
- Adgrg6: (TS28, RT-PCR) PMID:21124978
- Adipor1: (TS28, RT-PCR)
- Adipor2 (adiponectin receptor 2): (TS28, knock-in reporter); (TS28, RT-PCR)
- Aff1: (TS28, northern) PMID:9880680
- Agpat1 (1-acylglycerol-3-phosphate O-acyltransferase 1): (TS28, knock-in reporter) PMID:24194600
- Ahctf1: (TS28, RT-PCR) PMID:11952839; (TS28, RNA in situ) PMID:11952839
- Ak2: (TS28, RT-PCR) PMID:24587121; (TS28, western) PMID:24587121
- Ang: (TS28, knock-in reporter) PMID:24194600
- Ankrd54: (TS28, northern) PMID:19064729
- Antkmt: (TS28, knock-in reporter) PMID:24194600
- Antxr1: (TS28, RT-PCR) PMID:32244499
- Ap4e1: (TS28, knock-in reporter) PMID:24194600
- Aqp11: (TS28, knock-in reporter) PMID:24194600
- Arf6: (TS28, RNA in situ) PMID:21069828
- Arglu1: (TS28, RT-PCR) PMID:30698747
- Arhgdib: (TS28, northern) PMID:7512369
- Arhgef3: (TS28, RT-PCR) PMID:28542600
- Arid3a: (TS28, knock-in reporter) PMID:24194600
- Arih2: (TS28, knock-in reporter) PMID:24194600
- Arl5c: (TS28, knock-in reporter) PMID:24194600
- Arpc5l: (TS28, knock-in reporter) PMID:24194600
- Atp8a1: (TS28, RT-PCR); (TS28, knock-in reporter)
- Aurka (aurora kinase A): (TS28, knock-in reporter) PMID:24194600
- Avpr1a: (TS28, RT-PCR)
- Avpr1b: (TS28, RT-PCR)
- Axl: (TS28, RT-PCR); (TS28, RT-PCR) PMID:7784083; 1 more
- B3galnt1: (TS28, RT-PCR)
- B3galt2: (TS28, RT-PCR)
- B3gnt2: (TS28, RT-PCR)
- B3gnt3 (UDP-GlcNAc:betaGal beta-1,3-N-acetylglucosaminyltransferase 3): (TS28, RT-PCR)
- Baalc: (TS28, immunohistochemistry) PMID:15749074
- Bace1: (TS28, RNA in situ) PMID:11032903
- Bace2: (TS28, RNA in situ) PMID:11032903
- Bach1 (BTB and CNC homology 1, basic leucine zipper transcription factor 1): (TS28, knock-in reporter) PMID:24194600
- Bbc3: (TS28, RT-PCR) PMID:24013501
- Bcl11a: (TS28, RT-PCR) PMID:10757802
- Bcl2l1: (TS28, northern) PMID:7607090
- Bcl6: (TS28, northern) PMID:7478591
- Bdkrb1 (bradykinin receptor, beta 1): (TS28, RT-PCR)
- Bhlhe40: (TS28, knock-in reporter) PMID:24194600
- Blnk: (TS28, northern) PMID:9683264
- Bmi1: (TS28, western) PMID:9571155
- Bmx: (TS28, northern) PMID:9373244; (TS28, RT-PCR) PMID:11416142; 1 more
- Btg3: (TS28, RT-PCR) PMID:19234306
- Bub1: (TS28, RT-PCR) PMID:19617567
- Bysl: (TS28, RT-PCR) PMID:17242206
- Cacna1c: (TS28, RT-PCR)
- Cacnb2: (TS28, knock-in reporter) PMID:24194600
- Cacng3: (TS28, RT-PCR)
- Camp: (TS28, immunohistochemistry) PMID:9148921; (TS28, northern) PMID:9148921; 1 more
- Capn5: (TS28, RT-PCR)
- Capn7: (TS28, RT-PCR)
- Casc3: (TS28, knock-in reporter) PMID:24194600
- Casp12: (TS28, RT-PCR)
- Cast: (TS28, knock-in reporter) PMID:24194600
- Cbx2: (TS28, western) PMID:9571155
- Ccl26: (TS28, knock-in reporter) PMID:24194600
- Ccm2l: (TS28, RT-PCR) PMID:22898778
- Ccna2: (TS28, RT-PCR) PMID:23207902
- Ccr1l1: (TS28, RT-PCR)
- Ccr6: (TS28, RT-PCR)
- Ccr7: (TS28, RT-PCR) PMID:14512296; (TS28, RT-PCR)
- Ccr9: (TS28, RT-PCR) PMID:14512296
- Ccrl2: (TS28, RT-PCR)
- Cd163: (TS28, knock-in reporter) PMID:24194600
- Cd164: (TS28, northern) PMID:10491205
- Cd177: (TS26, northern) PMID:9611252
- Cd320: (TS28, RT-PCR) PMID:23430977
- Cd34: (TS28, immunohistochemistry) PMID:26206421; (TS28, immunohistochemistry) PMID:15533817; 2 more
- Cd5l: (TS26, northern) PMID:9611252
- Cdc20: (TS28, knock-in reporter) PMID:24194600
- Cdc34: (TS28, knock-in reporter) PMID:24194600
- Cdca5: (TS28, knock-in reporter) PMID:24194600
- Cdh5 (cadherin 5): (TS28, RT-PCR) PMID:14567980; (TS28, RT-PCR) PMID:17964124
- Cdk16: (TS28, northern) PMID:1437147
- Cdk18: (TS28, northern) PMID:1437147
- Cdk6: (TS28, knock-in reporter) PMID:24194600
- Cdk9 (cyclin dependent kinase 9): (TS28, knock-in reporter) PMID:24194600
- Cdkn1a: (TS28, RT-PCR) PMID:24013501; (TS28, knock-in reporter) PMID:24194600
- Cdkn2a: (TS28, RT-PCR) PMID:23207902; (TS28, RT-PCR) PMID:24013501
- Cdkn2b: (TS28, RT-PCR) PMID:24013501
- Cdt1: (TS28, RT-PCR) PMID:23207902
- Ceacam10: (TS28, RNase protection) PMID:7744068
- Cebpa: (TS26, northern) PMID:9611252
- Cebpe: (TS28, RT-PCR) PMID:9593684; (TS28, northern) PMID:9593684
- Cela2a: (TS26, northern) PMID:9611252
- Celsr2: (TS28, RT-PCR)
- Cenpu: (TS28, RNA in situ) PMID:23724000; (TS28, western) PMID:15116101
- Cer1: (TS28, RT-PCR)
- Chil3: (TS27, immunohistochemistry) PMID:12101265; (TS26, immunohistochemistry) PMID:12101265; 4 more
- Chn1: (TS28, knock-in reporter) PMID:24194600
- Chp2: (TS28, knock-in reporter) PMID:24194600
- Chrdl1: (TS28, RNA in situ) PMID:11401399
- Chrna2: (TS28, RT-PCR)
- Chst2 (carbohydrate sulfotransferase 2): (TS28, northern) PMID:9712885
- Chst3: (TS28, RT-PCR); (TS28, knock-in reporter)
- Chst7: (TS28, northern) PMID:10913333
- Cib1: (TS28, northern) PMID:17975111
- Cisd1: (TS28, RT-PCR) PMID:17376863
- Cish: (TS28, RT-PCR) PMID:37892192
- Cited4: (TS28, knock-in reporter) PMID:24194600
- Ciz1: (TS28, RT-PCR) PMID:22366453
- Cldn13: (TS28, knock-in reporter) PMID:24194600
- Clec2d (C-type lectin domain family 2, member d): (TS27, immunohistochemistry) PMID:11278931; (TS28, immunohistochemistry) PMID:11278931; 2 more
- Clec4d: (TS28, northern) PMID:9660840
- Clec4n: (TS28, northern) PMID:10363996
- Cnbp (cellular nucleic acid binding protein): (TS28, knock-in reporter) PMID:24194600
- Cnr2: (TS28, RT-PCR)
- Coro1a: (TS28, knock-in reporter) PMID:24194600
- Cox15: (TS28, knock-in reporter) PMID:24194600
- Cript: (TS28, knock-in reporter) PMID:24194600
- Crk: (TS28, western) PMID:7478571
- Crkl (Crk like proto-oncogene, adaptor protein): (TS28, western) PMID:7478571
- Csf1r: (TS28, RT-PCR) PMID:9324354
- Csf2rb: (TS28, RT-PCR) PMID:9324354
- Csf3r (colony stimulating factor 3 receptor): (TS28, RT-PCR) PMID:9324354; (TS28, knock-in reporter) PMID:24194600
- Cthrc1: (TS28, immunohistochemistry) PMID:16678498
- Ctnnd1: (TS28, northern) PMID:1334250
- Ctsc: (TS28, RT-PCR)
- Cxcl12: (TS28, immunohistochemistry) PMID:18648536; (TS28, knock-in reporter) PMID:24194600; 2 more
- Cxcr1: (TS28, RT-PCR)
- Cxcr3: (TS28, RT-PCR)
- Cxcr4: (TS28, RT-PCR) PMID:14512296
- Cyb5d1: (TS28, knock-in reporter) PMID:24194600
- Cyba: (TS26, RT-PCR) PMID:10447107
- Cybb: (TS26, northern) PMID:9611252
- Dgkd: (TS28, RT-PCR) PMID:17021016
- Dhx30: (TS28, knock-in reporter) PMID:24194600
- Dip2a: (TS28, RT-PCR) PMID:20861081
- Dlg1: (TS28, knock-in reporter) PMID:11238884
- Dlx5: (TS28, RT-PCR) PMID:15362572
- Dmap1: (TS28, knock-in reporter) PMID:24194600
- Dmp1: (TS28, knock-in reporter) PMID:24194600
- Dnaja1: (TS28, knock-in reporter) PMID:24194600
- Dnajb12: (TS28, knock-in reporter) PMID:24194600
- Dnajb3: (TS28, knock-in reporter) PMID:24194600
- Dnajc9: (TS28, knock-in reporter) PMID:24194600
- Dntt: (TS28, northern) PMID:8992987
- Dok2: (TS28, western) PMID:10428862
- Dok5: (TS28, RT-PCR) PMID:19800350
- Dpm3: (TS28, knock-in reporter) PMID:24194600
- Dyrk1a: (TS28, RT-PCR) PMID:8975710
- Ebf1: (TS28, RT-PCR) PMID:14512296
- Ebf3: (TS28, RT-PCR) PMID:24786561; (TS26, RT-PCR) PMID:24786561
- Ecm1: (TS26, immunohistochemistry) PMID:11165938
- Efemp2: (TS28, RT-PCR)
- Efnb2: (TS28, knock-in reporter) PMID:23129351
- Elof1: (TS28, knock-in reporter) PMID:24194600
- Epb42: (TS28, RNA in situ) PMID:9427728
- Epo (erythropoietin): (TS28, RT-PCR) PMID:21127173
- Epor: (TS28, RT-PCR) PMID:9324354
- Eps8: (TS28, RT-PCR) PMID:14565974
- Eps8l1: (TS28, RT-PCR) PMID:14565974
- Epx: (TS28, RT-PCR) PMID:10770291
- Erap1: (TS28, RT-PCR)
- Erg: (TS28, immunohistochemistry) PMID:21060730
- Ermap: (TS28, northern) PMID:10721728
- Esrrg: (TS28, RT-PCR)
- Etv6: (TS28, RT-PCR) PMID:14507780
- Evi2b (ecotropic viral integration site 2b): (TS28, knock-in reporter) PMID:24194600
- F10: (TS25, immunohistochemistry) PMID:31461896
- F13a1: (TS28, knock-in reporter) PMID:24194600
- F2 (coagulation factor II): (TS25, immunohistochemistry) PMID:31461896
- F2rl1: (TS28, RT-PCR) PMID:20152175
- F2rl3 (F2R like thrombin or trypsin receptor 3): (TS28, RNA in situ) PMID:9716134
- Faap20 (Fanconi anemia core complex associated protein 20): (TS28, western) PMID:25917546
- Faim: (TS28, RT-PCR) PMID:11483211
- Faim2: (TS28, RT-PCR)
- Fbxo11: (TS25, immunohistochemistry) PMID:17035249; (TS27, immunohistochemistry) PMID:17035249; 1 more
- Fcnb: (TS28, RT-PCR) PMID:15950722; (TS26, northern) PMID:9611252
- Fgf21: (TS28, RT-PCR) PMID:28336912
- Fgfr2: (TS24, RNA in situ) PMID:1315677
- Flt1: (TS28, RT-PCR) PMID:14567980; (TS25, RNA in situ) PMID:11472838
- Flt3: (TS28, northern) PMID:1648448
- Flvcr1: (TS28, western) PMID:18258918; (TS28, RT-PCR) PMID:18258918; 1 more
- Fmnl1: (TS28, western) PMID:10958683
- Foxn3: (TS28, RT-PCR) PMID:20691664
- Foxo3: (TS28, knock-in reporter) PMID:24194600
- Frs2: (TS28, RT-PCR) PMID:11335123
- Frs3: (TS28, RT-PCR) PMID:11335123
- Fstl1: (TS28, RT-PCR) PMID:20861081
- Fzd1: (TS28, RT-PCR)
- Fzd4: (TS28, knock-in reporter) PMID:24194600
- Fzd5 (frizzled class receptor 5): (TS28, knock-in reporter) PMID:24194600
- Fzd6: (TS28, RT-PCR)
- G6pdx: (TS28, RT-PCR) PMID:9169132
- Gabbr1: (TS28, knock-in reporter); (TS28, RT-PCR)
- Gabra3: (TS28, RT-PCR)
- Gas6: (TS28, knock-in reporter) PMID:24194600
- Gata1 (GATA binding protein 1): (TS28, RT-PCR) PMID:17964124; (TS28, RT-PCR) PMID:9324354; 1 more
- Gata2: (TS28, RT-PCR) PMID:9324354
- Gata3: (TS28, RT-PCR) PMID:14512296
- Gdnf: (TS28, RT-PCR) PMID:12884298
- Gfap: (TS28, RT-PCR) PMID:7637576; (TS28, northern) PMID:7637576; 1 more
- Gfi1: (TS28, RT-PCR) PMID:24013501
- Gfi1b: (TS28, RT-PCR) PMID:24013501
- Gfod1: (TS28, knock-in reporter) PMID:24194600
- Gfra1: (TS28, RT-PCR) PMID:12884298
- Gins1: (TS28, RT-PCR) PMID:16287864
- Gins4: (TS28, immunohistochemistry) PMID:24244394; (TS28, knock-in reporter) PMID:24244394
- Gjc1: (TS28, knock-in reporter) PMID:24194600
- Gmnn: (TS28, western) PMID:23207902; (TS28, RT-PCR) PMID:23207902
- Gp6 (glycoprotein 6 platelet): (TS28, RNA in situ) PMID:10961879
- Gp9: (TS28, knock-in reporter) PMID:24194600
- Gpc3: (TS28, RNA in situ) PMID:15936336
- Gpnmb (glycoprotein (transmembrane) nmb): (TS28, knock-in reporter) PMID:24194600
- Gpr151: (TS28, RT-PCR)
- Gpr19: (TS28, RT-PCR)
- Gpr20: (TS28, knock-in reporter) PMID:24194600
- Gpx1: (TS28, knock-in reporter) PMID:24194600
- Grik5: (TS28, RT-PCR)
- Grk5: (TS28, RT-PCR)
- Gsk3b: (TS28, RT-PCR); (TS28, knock-in reporter)
- Gucy2g (guanylate cyclase 2g): (TS28, RT-PCR) PMID:14713286
- H2ax: (TS28, immunohistochemistry) PMID:29321668
- Hba-a1: (TS28, RT-PCR) PMID:12920035; (TS28, RT-PCR) PMID:18687678
- Hba-a2: (TS28, RT-PCR) PMID:18687678
- Hbb-b1: (TS28, RT-PCR) PMID:18687678; (TS28, RT-PCR) PMID:12755332; 1 more
- Hbb-b2: (TS28, RT-PCR) PMID:18687678
- Hbb-bh1: (TS28, RT-PCR) PMID:12755332
- Hcrtr1: (TS28, RT-PCR)
- Hdac10: (TS28, knock-in reporter) PMID:24194600
- Hemgn: (TS28, northern) PMID:11404085; (TS28, knock-in reporter) PMID:24194600
- Hic1 (hypermethylated in cancer 1): (TS28, RT-PCR) PMID:21309068
- Hif1a: (TS28, RNase protection) PMID:9558407; (TS28, RT-PCR) PMID:9558407
- Hlx: (TS28, RNase protection) PMID:1672660
- Hoxa10: (TS28, RT-PCR) PMID:23207902
- Hoxa11: (TS28, RNA in situ) PMID:34010606; (TS28, knock-in reporter) PMID:34010606; 1 more
- Hoxa9: (TS28, RT-PCR) PMID:15161102; (TS28, RT-PCR) PMID:23207902
- Hoxb4: (TS28, RT-PCR) PMID:23207902
- Hoxc11 (homeobox C11): (TS28, RNA in situ) PMID:34010606
- Hoxd11: (TS28, RNA in situ) PMID:34010606
- Hoxd13: (TS28, RT-PCR) PMID:23207902
- Hp: (TS26, northern) PMID:9611252
- Hsf1: (TS28, knock-in reporter) PMID:24194600
- Htr2b: (TS28, RT-PCR)
- Id1: (TS28, RT-PCR) PMID:8139914
- Id2: (TS28, RT-PCR) PMID:8139914
- Id3: (TS28, RT-PCR) PMID:8139914
- Id4: (TS28, RT-PCR) PMID:8139914; (TS28, northern) PMID:8139914
- Ifi205: (TS28, immunohistochemistry) PMID:23863621
- Ifnar1: (TS28, northern) PMID:12584606
- Ifnar2: (TS28, northern) PMID:11154225
- Ighm: (TS27, northern) PMID:11902337; (TS28, northern) PMID:11902337
- Igll1: (TS28, RT-PCR) PMID:9058795
- Ikzf3: (TS28, northern) PMID:9155026
- Il11ra1: (TS28, RT-PCR) PMID:9073505; (TS28, RT-PCR) PMID:8662802
- Il1rl1: (TS28, northern) PMID:7883081; (TS26, RNA in situ) PMID:7883081; 2 more
- Il2ra: (TS28, RT-PCR) PMID:9324354; (TS28, RT-PCR) PMID:7621883
- Il2rg: (TS28, RT-PCR) PMID:9324354; (TS28, RT-PCR) PMID:7621883
- Il3ra (interleukin 3 receptor, alpha chain): (TS28, RT-PCR) PMID:9324354
- Il4ra: (TS28, RT-PCR) PMID:9324354; (TS28, RT-PCR) PMID:7621883
- Il6ra: (TS28, RT-PCR) PMID:9324354; (TS28, RT-PCR) PMID:7621883; 1 more
- Il6st: (TS28, knock-in reporter) PMID:24194600; (TS28, RT-PCR) PMID:9324354; 1 more
- Il7: (TS28, knock-in reporter) PMID:22786774
- Il7r (interleukin 7 receptor): (TS28, RT-PCR) PMID:7621883; (TS28, RT-PCR) PMID:9324354
- Il9r: (TS28, RT-PCR) PMID:7621883
- Inf2: (TS28, knock-in reporter) PMID:24194600
- Inpp5d: (TS28, RNase protection) PMID:11567986
- Irf1: (TS28, immunohistochemistry) PMID:23863621
- Irf8: (TS28, knock-in reporter) PMID:24194600
- Islr: (TS28, knock-in reporter) PMID:31439548; (TS28, immunohistochemistry) PMID:31439548
- Ism1: (TS28, RT-PCR) PMID:24675886
- Itga2b: (TS28, RT-PCR) PMID:12755332
- Iws1: (TS28, immunohistochemistry) PMID:30208029
- Jag1: (TS28, immunohistochemistry) PMID:11713346; (TS28, northern) PMID:10551863
- Jam3: (TS28, knock-in reporter) PMID:24194600
- Jpt1 (Jupiter microtubule associated homolog 1): (TS28, northern) PMID:9271675
- Jup: (TS28, knock-in reporter) PMID:24194600
- Kcna1: (TS28, knock-in reporter) PMID:24194600
- Kdr: (TS28, RT-PCR) PMID:14567980; (TS28, RT-PCR) PMID:17964124; 2 more
- Kif21a: (TS28, knock-in reporter) PMID:24194600
- Kit: (TS28, immunohistochemistry) PMID:16627753; (TS28, immunohistochemistry) PMID:26206421; 3 more
- Kitl: (TS28, RT-PCR) PMID:21127173
- Klf1: (TS28, RT-PCR) PMID:15344908
- Krit1: (TS28, knock-in reporter) PMID:24194600
- L3mbtl2: (TS28, northern) PMID:14597177; (TS28, northern) PMID:22770845
- Laptm5: (TS28, northern) PMID:8661146
- Lats2: (TS28, knock-in reporter); (TS28, RT-PCR)
- Lclat1: (TS28, RT-PCR) PMID:17675553
- Lifr: (TS28, northern) PMID:8621407
- Lmbr1: (TS28, RT-PCR)
- Lmbr1l: (TS28, RT-PCR)
- Lmna: (TS28, immunohistochemistry) PMID:2680424
- Lpar5: (TS28, RT-PCR) PMID:16774927
- Lpar6: (TS28, knock-in reporter) PMID:24194600
- Lrp5: (TS28, RT-PCR)
- Lrrc8a: (TS28, knock-in reporter) PMID:24194600
- Ltb (lymphotoxin B): (TS28, northern) PMID:7846035
- Ltf: (TS24, immunohistochemistry) PMID:10098524; (TS25, RNA in situ) PMID:10098524
- Lum: (TS28, knock-in reporter) PMID:24194600
- Ly6a: (TS28, RT-PCR) PMID:14567980
- Ly76: (TS26, immunohistochemistry) PMID:19235734; (TS28, immunohistochemistry) PMID:16627753
- Ly96: (TS28, northern) PMID:10891475
- Lyve1: (TS28, RT-PCR) PMID:21705651
- M6pr (mannose-6-phosphate receptor, cation dependent): (TS25, RNA in situ) PMID:1319896
- Macir: (TS28, knock-in reporter) PMID:24194600
- Macrod2: (TS28, RT-PCR) PMID:30619475
- Mafb: (TS28, northern) PMID:9256349
- Mafk (Maf bZIP transcription factor K): (TS28, western) PMID:11136972
- Map2k7: (TS24, RNA in situ) PMID:9405446; (TS26, RNA in situ) PMID:9405446
- Map4k1: (TS28, northern) PMID:9003777
- Mapkapk2: (TS28, knock-in reporter)
- Mast3: (TS28, knock-in reporter) PMID:24194600
- Mbd6: (TS28, knock-in reporter) PMID:24194600
- Mcm10: (TS28, RT-PCR) PMID:21693137
- Mcpt8: (TS28, RT-PCR) PMID:29047338
- Mdm2 (MDM2 proto-oncogene): (TS28, RT-PCR) PMID:24013501
- Mdp1: (TS28, knock-in reporter) PMID:24194600
- Med11: (TS28, knock-in reporter) PMID:24194600
- Mertk: (TS28, RT-PCR) PMID:7784083
- Mettl1: (TS27, immunohistochemistry) PMID:39255038
- Mettl28 (methyltransferase like 28): (TS28, knock-in reporter) PMID:24194600
- Mfge8: (TS28, immunohistochemistry) PMID:26206421
- Mims2: (TS28, RT-PCR) PMID:30366982
- Mir144: (TS28, northern) PMID:20513743
- Mir451a: (TS28, northern) PMID:20513743
- Mki67: (TS28, northern) PMID:9196061; (TS28, immunohistochemistry) PMID:29321668; 1 more
- Mlf1: (TS28, western) PMID:15116101
- Mmp13: (TS26, RNA in situ) PMID:10330183
- Mmp8: (TS26, northern) PMID:9611252
- Mmp9: (TS28, RNA in situ) PMID:8132709
- Mpl: (TS28, northern) PMID:7862460
- Mpo: (TS28, RT-PCR) PMID:12755332; (TS26, northern) PMID:9611252
- Mras: (TS28, western) PMID:19800879
- Mrc1: (TS27, immunohistochemistry) PMID:9560474; (TS28, immunohistochemistry) PMID:9560474; 1 more
- Mrpl51: (TS28, knock-in reporter) PMID:24194600
- Msc: (TS28, RNase protection) PMID:9767165
- Mtmr1: (TS28, RT-PCR)
- Mtmr2: (TS28, RT-PCR); (TS28, knock-in reporter)
- Mxd1: (TS28, RNA in situ) PMID:7896882
- Myadm: (TS28, northern) PMID:10733104
- Myb: (TS28, knock-in reporter) PMID:24194600; (TS28, RT-PCR) PMID:9324354
- Myf5: (TS28, RT-PCR) PMID:14567980
- Naip1: (TS28, RT-PCR)
- Nampt: (TS28, knock-in reporter) PMID:24194600
- Nanog (Nanog homeobox): (TS28, RT-PCR) PMID:15108323
- Ncald: (TS28, knock-in reporter) PMID:24194600
- Ncf1: (TS24, RT-PCR) PMID:10447107; (TS26, RT-PCR) PMID:10447107
- Ncf2 (neutrophil cytosolic factor 2): (TS24, RT-PCR) PMID:10447107; (TS26, RT-PCR) PMID:10447107
- Nckap1: (TS28, RT-PCR) PMID:19015308
- Nckap1l: (TS28, RT-PCR) PMID:19015308
- Ncoa2: (TS28, northern) PMID:19043588; (TS28, RT-PCR) PMID:19043588
- Ncoa5: (TS28, knock-in reporter) PMID:24194600
- Ndrg1 (N-myc downstream regulated gene 1): (TS28, RT-PCR) PMID:25664690
- Nfe2: (TS28, RT-PCR) PMID:9324354
- Nfe2l2: (TS28, northern) PMID:7726861
- Nfil3: (TS28, knock-in reporter) PMID:24194600; (TS28, RT-PCR) PMID:19995955
- Nkx2-5: (TS28, RT-PCR) PMID:17964124
- Nme4: (TS28, western) PMID:24587121; (TS28, RT-PCR) PMID:24587121
- Notch1: (TS28, RNase protection) PMID:1425352
- Notch3: (TS28, knock-in reporter) PMID:24194600
- Npy1r: (TS28, RT-PCR) PMID:8530415
- Nr2f6: (TS28, RT-PCR) PMID:18701084
- Nr3c1: (TS28, RT-PCR) PMID:30698747
- Nsf: (TS28, knock-in reporter) PMID:24194600
- Nt5dc3: (TS28, western) PMID:15827139
- Nusap1: (TS28, immunohistochemistry) PMID:20807801
- Odc1: (TS28, knock-in reporter) PMID:24194600
- Olfm4: (TS28, western) PMID:14962908
- Opa3: (TS28, immunohistochemistry) PMID:27106103
- Osbp: (TS28, RT-PCR) PMID:12215260
- Osbpl1a: (TS28, RT-PCR) PMID:12215260
- Osbpl2: (TS28, RT-PCR) PMID:12215260
- Osbpl3: (TS28, RT-PCR) PMID:12215260
- Osbpl5: (TS28, RT-PCR) PMID:12215260
- Osbpl6: (TS28, RT-PCR) PMID:12215260
- Osbpl7: (TS28, RT-PCR) PMID:12215260
- Osbpl8: (TS28, RT-PCR) PMID:12215260
- Osbpl9: (TS28, RT-PCR) PMID:12215260
- Otulin: (TS28, western) PMID:27523608
- Otx1: (TS28, RT-PCR) PMID:12934017
- Palb2: (TS28, knock-in reporter) PMID:24194600
- Pard6a: (TS28, knock-in reporter) PMID:24194600
- Parp8: (TS28, knock-in reporter) PMID:24194600
- Parpbp: (TS28, knock-in reporter) PMID:24194600
- Patz1: (TS28, northern) PMID:10669750
- Pax5: (TS28, RT-PCR) PMID:14512296
- Pde11a: (TS28, immunohistochemistry) PMID:33127481
- Pde1b: (TS28, RT-PCR)
- Pdgfrb: (TS24, RNA in situ) PMID:8018985
- Pdk1: (TS28, knock-in reporter) PMID:24194600
- Pdlim7: (TS28, RT-PCR) PMID:24278323
- Pecam1 (platelet/endothelial cell adhesion molecule 1): (TS28, RT-PCR) PMID:14567980
- Pf4: (TS28, RT-PCR) PMID:12755332
- Pglyrp4: (TS28, RT-PCR) PMID:15177568
- Phc1: (TS28, western) PMID:9571155
- Phf6: (TS28, northern) PMID:17698420
- Pibf1: (TS28, knock-in reporter) PMID:24194600
- Piezo1: (TS27, western) PMID:23479567
- Pigh: (TS28, knock-in reporter) PMID:24194600
- Pitrm1 (pitrilysin metallepetidase 1): (TS28, RT-PCR) PMID:19877269
- Pkd2: (TS28, immunohistochemistry) PMID:10409293
- Plcb2: (TS28, knock-in reporter) PMID:24194600
- Plin4 (perilipin 4): (TS28, knock-in reporter) PMID:24194600
- Plk1: (TS28, northern) PMID:21772266
- Pltp: (TS28, RT-PCR) PMID:15832314
- Pmaip1: (TS28, RT-PCR) PMID:24013501
- Pno1: (TS28, RNA in situ) PMID:23029399
- Pogz: (TS28, western) PMID:29898395
- Ppard: (TS28, RT-PCR)
- Ppbp: (TS28, knock-in reporter) PMID:24194600
- Ppm1f: (TS28, RT-PCR)
- Ppm1g: (TS28, knock-in reporter); (TS28, RT-PCR)
- Ppp1r35: (TS28, knock-in reporter) PMID:24194600
- Prdm14: (TS28, RT-PCR) PMID:19043588
- Prdm6: (TS28, northern) PMID:17662997
- Prelid1: (TS28, northern) PMID:22666421
- Prg2: (TS28, RT-PCR) PMID:10770291
- Prg3: (TS28, knock-in reporter) PMID:24194600; (TS28, RT-PCR) PMID:10770291
- Prpf18: (TS28, knock-in reporter) PMID:24194600
- Prpf6: (TS28, knock-in reporter) PMID:24194600
- Prss34: (TS28, RT-PCR) PMID:14583634
- Prss40: (TS28, knock-in reporter) PMID:24194600
- Prss8: (TS28, RT-PCR) PMID:20152175
- Psap: (TS28, RNA in situ) PMID:7992842
- Psen1: (TS28, knock-in reporter) PMID:24194600
- Ptch2 (patched 2): (TS28, RT-PCR)
- Ptger1: (TS28, RT-PCR)
- Ptpmt1 (protein tyrosine phosphatase, mitochondrial 1): (TS28, RT-PCR) PMID:21986498; (TS28, RT-PCR) PMID:15247229
- Ptpn18: (TS28, northern) PMID:8977243; (TS28, northern) PMID:8875997
- Ptpn4: (TS28, RT-PCR) PMID:19107198
- Ptprc: (TS28, RT-PCR) PMID:14567980
- Ptprcap: (TS28, northern) PMID:7957956
- Ptpro: (TS28, RT-PCR); (TS28, RT-PCR) PMID:7592997; 1 more
- Pum2 (pumilio RNA-binding family member 2): (TS28, knock-in reporter) PMID:24194600
- Pxn: (TS28, western) PMID:9712867
- Rab11fip3: (TS28, RT-PCR) PMID:17089410
- Rab11fip4: (TS28, RT-PCR) PMID:17089410
- Rab11fip5: (TS28, knock-in reporter) PMID:24194600
- Rabgap1l: (TS28, knock-in reporter) PMID:10585558; (TS28, northern) PMID:10585558
- Rag1 (recombination activating 1): (TS28, RT-PCR) PMID:9058795
- Rag2: (TS28, RT-PCR) PMID:12755332
- Ranbp2: (TS28, knock-in reporter) PMID:24194600
- Rasa3: (TS28, knock-in reporter) PMID:24194600
- Rasd1: (TS28, knock-in reporter) PMID:24194600
- Rcan1: (TS28, RT-PCR) PMID:25783055
- Rcan2: (TS28, RT-PCR) PMID:25783055
- Rcan3: (TS28, RT-PCR) PMID:25783055
- Rdx: (TS28, knock-in reporter) PMID:24194600
- Recql4: (TS28, knock-in reporter) PMID:24194600
- Redrum: (TS28, RT-PCR) PMID:29237115
- Ret (ret proto-oncogene): (TS28, RT-PCR) PMID:12884298
- Rgp1: (TS28, knock-in reporter) PMID:24194600
- Rgs13: (TS28, RT-PCR) PMID:12193720
- Rgs2: (TS28, RT-PCR)
- Rgs4: (TS28, RT-PCR); (TS28, knock-in reporter)
- Rgs5: (TS28, RT-PCR)
- Rilpl2: (TS28, knock-in reporter) PMID:24194600
- Rmp64: (TS28, knock-in reporter) PMID:24194600
- Rnf13: (TS28, knock-in reporter) PMID:24194600
- Rnf25: (TS28, knock-in reporter) PMID:24194600
- Rpl10a: (TS28, northern) PMID:7609734
- Rrp8: (TS28, knock-in reporter) PMID:24194600
- Runx1: (TS28, RT-PCR) PMID:14507780; (TS28, RT-PCR) PMID:17964124; 4 more
- Runx2: (TS28, nuclease S1) PMID:11483356
- Runx3: (TS28, nuclease S1) PMID:11483356
- Ryk: (TS28, northern) PMID:8034026
- S100a8: (TS28, western) PMID:12640137; (TS28, western) PMID:22016186; 1 more
- S100a9: (TS28, western) PMID:22016186; (TS28, western) PMID:12640137; 1 more
- S1pr4: (TS28, RT-PCR)
- Sacm1l: (TS28, knock-in reporter) PMID:24194600
- Sart1: (TS28, knock-in reporter) PMID:24194600
- Sbds: (TS28, western) PMID:16914746
- Scamp5: (TS28, knock-in reporter) PMID:24194600
- Scn11a: (TS28, RT-PCR)
- Sdha (succinate dehydrogenase complex, subunit A, flavoprotein (Fp)): (TS28, knock-in reporter) PMID:24194600
- Sds: (TS28, RT-PCR) PMID:15757516
- Sdsl: (TS28, RT-PCR) PMID:15757516
- Sema4d (sema domain, immunoglobulin domain (Ig), transmembrane domain (TM) and short cytoplasmic domain, (semaphorin) 4D): (TS28, RNase protection) PMID:8969198
- Sema5a: (TS28, RT-PCR)
- Sephs2: (TS28, northern) PMID:8986768
- Serpinb2: (TS28, RT-PCR) PMID:8902998
- Set: (TS28, northern) PMID:1630450
- Sfrp1: (TS28, RT-PCR) PMID:18498122
- Siae: (TS28, northern) PMID:8662838
- Siglec1: (TS28, knock-in reporter) PMID:24194600
- Sipa1: (TS28, northern) PMID:7799964
- Slain1: (TS28, RT-PCR) PMID:20563991; (TS28, RT-PCR) PMID:16546155; 1 more
- Slc25a21: (TS28, RT-PCR) PMID:19825180
- Slc25a28: (TS28, northern) PMID:16511496
- Slc25a37: (TS28, northern) PMID:16511496
- Slc39a7: (TS28, knock-in reporter) PMID:24194600
- Slc40a1: (TS28, RT-PCR); (TS28, knock-in reporter)
- Slc6a9: (TS28, RT-PCR)
- Slc75a1: (TS28, knock-in reporter) PMID:24194600
- Slc7a1: (TS28, RT-PCR) PMID:9334265
- Slc7a2: (TS28, RT-PCR) PMID:9334265
- Slc7a8: (TS28, RT-PCR)
- Slc9a6: (TS28, RT-PCR)
- Slco5a1: (TS28, RT-PCR) PMID:19043588
- Smad4 (SMAD family member 4): (TS28, northern) PMID:9420335
- Snai2: (TS28, knock-in reporter) PMID:24194600
- Snrpa1: (TS28, northern) PMID:12036604
- Snx15 (sorting nexin 15): (TS28, knock-in reporter) PMID:24194600
- Sod1: (TS26, RNA in situ) PMID:17786570
- Sox18: (TS28, knock-in reporter) PMID:24194600
- Sox6: (TS28, northern) PMID:20711497; (TS28, northern) PMID:16627753; 1 more
- Spi1: (TS28, knock-in reporter) PMID:24194600
- Spin1: (TS28, knock-in reporter) PMID:24194600
- Spint1: (TS28, RT-PCR) PMID:20152175
- Spint2: (TS28, RT-PCR) PMID:20152175
- Spp1: (TS25, immunohistochemistry) PMID:31461896; (TS27, immunohistochemistry) PMID:31461896; 3 more
- Ssc5d: (TS28, RT-PCR) PMID:21217009
- St14: (TS28, RT-PCR) PMID:20152175
- Stag3 (STAG3 cohesin complex component): (TS28, knock-in reporter) PMID:24194600
- Stk17b: (TS28, RNA in situ) PMID:16517594
- Strn3: (TS28, knock-in reporter) PMID:24194600
- Stx16: (TS28, knock-in reporter) PMID:24194600
- Suz12: (TS28, RT-PCR) PMID:18416604
- Syna: (TS28, RT-PCR) PMID:31360740
- Synb: (TS28, RT-PCR) PMID:31360740
- Tab2 (TGF-beta activated kinase 1/MAP3K7 binding protein 2): (TS28, northern) PMID:12433684
- Tacc2: (TS28, northern) PMID:11847113
- Tacc3: (TS28, northern) PMID:11847113
- Tal1: (TS28, immunohistochemistry) PMID:8118024; (TS28, RT-PCR) PMID:12934017; 1 more
- Tbxas1: (TS28, RT-PCR) PMID:11136972
- Tcf7: (TS28, RT-PCR) PMID:14512296
- Tcp1: (TS28, northern) PMID:1383093
- Tcra (T cell receptor alpha chain): (TS28, RT-PCR) PMID:7621864
- Tdrp: (TS28, knock-in reporter) PMID:24194600
- Tec: (TS28, RNA in situ) PMID:9419413
- Tek: (TS28, northern) PMID:8395828; (TS28, RT-PCR) PMID:14567980
- Tet1: (TS28, RT-PCR) PMID:20639862
- Tet2: (TS28, RT-PCR) PMID:20639862
- Tet3: (TS28, RT-PCR) PMID:20639862
- Tex2: (TS28, knock-in reporter) PMID:24194600
- Tgfbr1: (TS28, knock-in reporter); (TS28, RT-PCR)
- Tha1: (TS28, RT-PCR) PMID:15757516
- Thbd: (TS28, knock-in reporter) PMID:24194600
- Thbs1: (TS28, knock-in reporter) PMID:24194600
- Thsd1: (TS28, RT-PCR) PMID:16455951; (TS28, northern) PMID:16455951
- Tie1: (TS28, northern) PMID:8395828; (TS28, RT-PCR) PMID:14567980
- Tigar: (TS28, RT-PCR) PMID:24013501
- Timp3: (TS28, knock-in reporter) PMID:24194600
- Tlr2: (TS28, RT-PCR)
- Tmco6: (TS28, knock-in reporter) PMID:24194600
- Tmem119: (TS28, knock-in reporter) PMID:24194600
- Tmem14c: (TS28, RT-PCR) PMID:25157825; (TS28, northern) PMID:25157825
- Tmem222: (TS28, knock-in reporter) PMID:24194600
- Tmem26 (transmembrane protein 26): (TS28, RT-PCR) PMID:21980401
- Tmod1: (TS28, knock-in reporter) PMID:25721257
- Tmprss2: (TS28, RT-PCR) PMID:20152175
- Tmx2: (TS28, knock-in reporter) PMID:24194600
- Tnfaip2: (TS28, RNA in situ) PMID:8106408
- Tpp1: (TS28, RT-PCR)
- Tprn: (TS28, knock-in reporter) PMID:24194600
- Tpsab1: (TS28, RT-PCR) PMID:14583634
- Tpsb2: (TS28, RT-PCR) PMID:14583634
- Trappc2 (trafficking protein particle complex 2): (TS28, knock-in reporter) PMID:24194600
- Trim10: (TS28, northern) PMID:10207104
- Tspan18: (TS28, knock-in reporter) PMID:24194600
- Tspan32: (TS28, northern) PMID:11396961; (TS27, RNA in situ) PMID:10950922
- Tspo: (TS28, RT-PCR) PMID:19729679
- Tspo2: (TS28, RT-PCR) PMID:19729679; (TS28, RNA in situ) PMID:19729679; 2 more
- Twsg1: (TS28, RT-PCR)
- Txk: (TS28, northern) PMID:7542761
- Txndc5 (thioredoxin domain containing 5): (TS28, knock-in reporter) PMID:24194600
- Ube2a: (TS28, knock-in reporter) PMID:24194600
- Ube2o: (TS28, knock-in reporter) PMID:24194600
- Ubxn2a: (TS28, knock-in reporter) PMID:24194600
- Vamp8: (TS28, knock-in reporter) PMID:24194600
- Vcam1: (TS28, immunohistochemistry) PMID:22786774
- Vdr: (TS28, RT-PCR) PMID:29844206
- Veph1: (TS28, RT-PCR) PMID:15388229
- Vim: (TS28, western) PMID:24142690
- Vpreb1a: (TS28, RT-PCR) PMID:8625987
- Vpreb1b: (TS28, RT-PCR) PMID:8625987
- Vrk1: (TS28, RT-PCR) PMID:12782311
- Vrk2: (TS28, RT-PCR) PMID:12782311
- Vrk3: (TS28, RT-PCR) PMID:12782311
- Vsig4: (TS28, knock-in reporter) PMID:24194600
- Vsir: (TS28, immunohistochemistry) PMID:21768399
- Vti1a: (TS28, knock-in reporter) PMID:24194600
- Vwf: (TS28, immunohistochemistry) PMID:23863621
- Wars1: (TS28, knock-in reporter) PMID:24194600
- Wars2: (TS28, knock-in reporter) PMID:24194600
- Washc1: (TS28, western) PMID:23974797
- Wdr12: (TS28, knock-in reporter) PMID:24194600
- Wt1: (TS28, RT-PCR) PMID:8541567
- Wtip: (TS28, knock-in reporter) PMID:24194600
- Xpnpep3 (X-prolyl aminopeptidase 3, mitochondrial): (TS28, knock-in reporter) PMID:24194600
- Ybx1: (TS28, western) PMID:16954378
- Zbed4: (TS28, knock-in reporter) PMID:24194600
- Zbtb16: (TS28, RT-PCR) PMID:8541544
- Zeb1: (TS28, northern) PMID:9126927
- Zfp148 (zinc finger protein 148): (TS28, RT-PCR) PMID:31455666
- Zfp281: (TS28, RT-PCR) PMID:31455666; (TS28, western) PMID:31455666
- Zfp296: (TS28, RT-PCR) PMID:11063263
- Zfp354c: (TS28, immunohistochemistry) PMID:12070276; (TS24, immunohistochemistry) PMID:12070276
- Zfp367: (TS28, RT-PCR) PMID:15344908
- Zfp36l2: (TS28, northern) PMID:19633199
- Zfp385a (zinc finger protein 385A): (TS28, knock-in reporter) PMID:10585558; (TS28, northern) PMID:10585558
- Zmiz2: (TS28, knock-in reporter) PMID:24194600
- Zscan10: (TS28, RT-PCR) PMID:16971461
- Zwilch: (TS28, knock-in reporter) PMID:24194600
- Zzef1: (TS28, knock-in reporter) PMID:24194600

Structure: bone marrow
Identifier: EMAPA:32760
Parent terms: part of bone; part of hematopoietic system; part of immune system
